Organism: Rattus norvegicus
Source: Gene Ontology annotations
Aspect: biological process
Evidence codes: IBA biological aspect of ancestor; IDA direct assay; IEA electronic annotation; IMP mutant phenotype; ISO sequence orthology; ISS sequence or structural similarity; NAS non-traceable author statement

Genes annotated directly (11):
- Ngf (nerve growth factor): involved in, ISO
- Akt1s1 (AKT1 substrate 1): involved in, IEA
- Bcar1 (BCAR1 scaffold protein, Cas family member): involved in, IDA PMID:8631760
- Hap1 (huntingtin-associated protein 1): involved in, ISS; IBA; ISO
- Sos1 (SOS Ras/Rac guanine nucleotide exchange factor 1): involved in, IMP PMID:15728722
- Mageh1 (MAGE family member H1): involved in, NAS PMID:12414813
- Ndn (necdin, MAGE family member): acts upstream of or within, ISO | involved in, NAS PMID:12414813
- Ntrk1 (neurotrophic receptor tyrosine kinase 1): involved in, ISS; IEA; ISO
- Src (SRC proto-oncogene, non-receptor tyrosine kinase): involved in, IDA PMID:15546918
- Ddit4 (DNA-damage-inducible transcript 4): involved in, IMP PMID:21368030
- Zfyve27 (zinc finger FYVE-type containing 27): involved in, IMP PMID:17082457; IBA

Genes annotated directly: acts upstream of or within, ISO (4):
Casp3, Cd2ap, Ptpn11, Raf1

GO term: neurotrophin TRK receptor signaling pathway
The series of molecular signals initiated by neurotrophin binding to its receptor on the surface of a target cell where the receptor possesses tyrosine kinase activity, and ending with the regulation of a downstream cellular process, e.g. transcription.
Identifier: GO:0048011
Synonyms: tropomyosin-receptor-kinase signaling
Parent terms: is a cell surface receptor protein tyrosine kinase signaling pathway; is a neurotrophin signaling pathway
